# positive regulation of chondrocyte differentiation

Organism: Rattus norvegicus
Source: Gene Ontology annotations
Aspect: biological process
Evidence codes: IBA biological aspect of ancestor; IDA direct assay; IEA electronic annotation; IGI genetic interaction; IMP mutant phenotype; ISO sequence orthology; ISS sequence or structural similarity

Any process that activates or increases the frequency, rate or extent of chondrocyte differentiation.

Genes annotated directly (16):
- Zfp219 (zinc finger protein 219): involved in, ISO
- Ptger1 (prostaglandin E receptor 1): involved in, IDA PMID:11595507
- Loxl2 (lysyl oxidase-like 2): involved in, ISS; ISO
- Pkdcc (protein kinase domain containing, cytoplasmic): involved in, IEA; ISO
- Bmp6 (bone morphogenetic protein 6): involved in, IDA PMID:23077084
- Por (cytochrome p450 oxidoreductase): involved in, IMP PMID:19264869
- Gdf5 (growth differentiation factor 5): acts upstream of or within, ISO | involved in, IBA; IEA; ISO
- Sox9 (SRY-box transcription factor 9): involved in, ISS; IBA; IEA; ISO
- Smad3 (SMAD family member 3): involved in, IEA; ISO
- Thrb (thyroid hormone receptor beta): involved in, IDA PMID:15647824
- Zbtb16 (zinc finger and BTB domain containing 16): involved in, ISS; IEA; ISO
- Gdf6 (growth differentiation factor 6): involved in, ISS; ISO
- Sox5 (SRY-box transcription factor 5): involved in, IBA; IEA; ISO
- Sox6 (SRY-box transcription factor 6): involved in, IBA; ISO
- Ptger4 (prostaglandin E receptor 4): involved in, IMP PMID:12954235
- Prkg2 (protein kinase cGMP-dependent 2): involved in, IGI with RGD:733228 PMID:15466490

Genes annotated directly: acts upstream of or within, ISO (6):
Fgf18, Gli3, Hoxa11, Hoxd11, Mustn1, Runx2

Further genes annotated to more specific terms (1):
Smad7

Identifier: GO:0032332
Synonyms: up regulation of chondrocyte differentiation; up-regulation of chondrocyte differentiation; upregulation of chondrocyte differentiation
Parent terms: is a regulation of chondrocyte differentiation; is a positive regulation of cell differentiation; is a positive regulation of cartilage development
Regulates: positively regulates chondrocyte differentiation
Child terms with annotated genes: positive regulation of chondrocyte development (1)
